GO term: positive regulation of epithelial to mesenchymal transition
Species: Mus musculus
Database: Gene Ontology annotations
Description: Any process that increases the rate, frequency, or extent of epithelial to mesenchymal transition. Epithelial to mesenchymal transition is where an epithelial cell loses apical/basolateral polarity, severs intercellular adhesive junctions, degrades basement membrane components and becomes a migratory mesenchymal cell.
Identifier: GO:0010718
Parent terms: is a regulation of epithelial to mesenchymal transition; is a positive regulation of cell differentiation; is a positive regulation of multicellular organismal process
Regulates: positively regulates epithelial to mesenchymal transition
Child terms with annotated genes: positive regulation of cardiac epithelial to mesenchymal transition (9)
Aspect: biological process
Evidence codes: IBA biological aspect of ancestor; IDA direct assay; IEA electronic annotation; IGI genetic interaction; IMP mutant phenotype; ISO sequence orthology; ISS sequence or structural similarity; TAS traceable author statement

Genes annotated directly (27):
- Adam8 (a disintegrin and metallopeptidase domain 8): involved in, IMP PMID:34615811
- Agt (angiotensinogen): involved in, IMP PMID:34615811
- Bmp2 (bone morphogenetic protein 2): acts upstream of or within, IMP PMID:16314491 | involved in, IEA; ISO
- Bmp4 (bone morphogenetic protein 4): involved in, IGI with Bmp7 (occurs in outflow tract) PMID:23863481
- Bmp7 (bone morphogenetic protein 7): involved in, IGI with Bmp4 (occurs in outflow tract) PMID:23863481
- Crb2 (crumbs family member 2): involved in, IMP (occurs in primitive streak) PMID:22072575; IMP PMID:27870829
- Ctnnb1 (catenin beta 1): acts upstream of or within, ISO | involved in, TAS PMID:20299672; IEA; ISO
- Dab2 (disabled 2, mitogen-responsive phosphoprotein): involved in, IMP PMID:15734730; IBA; ISO
- Gcnt2 (glucosaminyl (N-acetyl) transferase 2): involved in, IMP PMID:21750175; ISO
- Glipr2 (GLI pathogenesis-related 2): involved in, IBA; IEA; ISO
- Isl1 (ISL1 transcription factor, LIM/homeodomain): involved in, ISO; IEA
- Kat8 (K(lysine) acetyltransferase 8): acts upstream of or within, ISO
- Notch1 (notch 1): involved in, IMP PMID:20890042; IEA
- Olfm1 (olfactomedin 1): involved in, ISS
- Pdpn (podoplanin): involved in, ISS; ISO
- Rgcc (regulator of cell cycle): acts upstream of, ISO | involved in, IEA; ISO
- Scrib (scribbled planar cell polarity): acts upstream of or within, ISO
- Smad2 (SMAD family member 2): involved in, IMP PMID:14691138
- Smad4 (SMAD family member 4): involved in, IMP PMID:14691138
- Snai1 (snail family zinc finger 1): involved in, IMP PMID:20890042; IMP PMID:24239292; IEA; ISO
- Tbx20 (T-box 20): involved in, IMP (occurs in endocardial cushion) PMID:21983003
- Tgfb1 (transforming growth factor, beta 1): acts upstream of or within, IDA PMID:18794329 | involved in, IEA; ISO
- Tgfb3 (transforming growth factor, beta 3): involved in, IMP PMID:14691138; ISS; IEA; ISO
- Tgfbr1 (transforming growth factor, beta receptor I): involved in, IGI with UniProtKB:P10600 (occurs in epicardium) PMID:18718461
- Twist1 (twist basic helix-loop-helix transcription factor 1): involved in, IMP PMID:17332324; IMP PMID:18297062; IMP PMID:20804746; IEA; 1 more
- Zdhhc7 (zinc finger, DHHC domain containing 7): acts upstream of or within, ISO
- Zfp703 (zinc finger protein 703): involved in, IDA PMID:21317240

Genes annotated directly: involved in, IEA; ISO (9):
Il1b, Tgfbr2, Bambi, Fermt2, Smad3, Col1a1, Wwtr1, Tgfb1i1, Mtor

Genes annotated directly: involved in, ISS; IEA; ISO (8):
- Mdk (midkine)
- Loxl2 (lysyl oxidase-like 2)
- Foxc1 (forkhead box C1)
- Kdm1a (lysine (K)-specific demethylase 1A)
- Sdcbp (syndecan binding protein)
- Alx1 (ALX homeobox 1)
- Ezh2 (enhancer of zeste 2 polycomb repressive complex 2 subunit)
- Tgfb2 (transforming growth factor, beta 2)

Genes annotated directly: involved in, ISO (12):
Ager, Lrg1, Mad2l2, Tcf7l2, Ptk2, Hdac2, Lef1, Foxm1, Il6, Myocd, Bcl9l, Axin2

Further genes annotated to more specific terms (4):
- Acvr1 (activin A receptor, type 1)
- Emp2 (epithelial membrane protein 2)
- Eng (endoglin)
- Jag1 (jagged 1)
